# regulation of L-proline catabolic process

Organism: Saccharomyces cerevisiae S288C
Source: Gene Ontology annotations
Aspect: biological process
Evidence codes: IMP mutant phenotype

Any process that modulates the frequency, rate or extent of L-proline catabolic process.

Genes annotated directly (2):
- FMP32 (Fmp32p): involved in, IMP PMID:32978391
- PUT7 (Put7p): involved in, IMP PMID:32978391

Further genes annotated to more specific terms (1):
PUT3

Identifier: GO:2001156
Synonyms: regulation of proline breakdown to glutamate; regulation of proline degradation to glutamate
Parent terms: is a regulation of amino acid metabolic process; is a regulation of catabolic process; is a regulation of small molecule metabolic process
Regulates: regulates L-proline catabolic process
Child terms with annotated genes: positive regulation of L-proline catabolic process (1)
